Organism: Canis lupus familiaris
Source: Gene Ontology annotations
Aspect: cellular component
Evidence codes: IBA biological aspect of ancestor; IEA electronic annotation

Genes annotated directly (5):
- BARD1 (BRCA1 associated RING domain 1): part of, IBA
- TOPBP1 (DNA topoisomerase II binding protein 1): part of, IBA; IEA
- BRCA1 (BRCA1 DNA repair associated): part of, IBA; IEA
- BRIP1 (BRCA1 interacting helicase 1): part of, IEA
- LOC102156002 (BRCA1-associated RING domain protein 1-like): part of, IBA

GO term: BRCA1-B complex
A protein complex that contains the BRCA1-BARD1 heterodimer, BACH1 and TopBP1, and binds to DNA during S phase at DNA damage sites.
Identifier: GO:0070532
Parent terms: is a nuclear protein-containing complex
